AT1G44830
Arabidopsis thaliana, AGRIS AtRegNet

DAP-seq targets, PMID 27203113 (1397):
AT5G48790, AT3G19920, QWRF7, AT1G54215, AT4G16240, REF6, AT1G35560, AT4G22505, AT3G19070, emb1129, AT3G16510, AT2G38870, AT2G35640, LBD22, AT4G20880, CAK4, LGO, PUT2, AT5G56880, AT3G52470, AT2G15440, AT3G26950, AT5G55100, AT1G26160, LHCB4.2,
TEL2, AT5G49280, AT2G30560, AT4G39795, FLA1, AT4G02010, AT3G07830, LBD29, AT3G23170, AT1G26240, AT3G15520, SIP1, AT1G11850, AT1G61850, AT4G01985, AT3G19020, AT3G11320, AT1G45010, PGPS2, AT5G28300, AT5G11000, AT3G24250, AT2G32710, AT1G69050, AT4G37445,
AT3G51370, HSL1, PLPB, AT1G30800, AT3G25600, AT3G43583, AT4G29780, ACL, DELTA-TIP, ABCG5, AT4G24970, AT5G58090, AT1G32928, AT4G37420, AT4G28460, H2AXA, AT1G75710, MSR1, MEE50, Iqd4, AT1G04800, ATL9, AT5G25100, AT2G42040, AT3G07120,
AT3G24600, KAK, AT3G09080, AT5G57123, AT1G09390, AT4G23500, AT5G12070, AT1G28390, FLA8, iqd32, TRM22, AT3G33058, AT5G41460, AT3G13510, IQD23, AT1G68400, AT1G20970, BUBR1, AT2G18670, AT2G46535, AT5G04680, SKS6, Rap2.6L, AT3G27640, AT1G63550,
AT1G26880, AT2G39630, AT2G37660, CEN2, GLDH, AT2G19780, ACA10, AT5G11090, AT2G43720, AT3G24480, AT4G12290, MAP70-1, AT2G27935, CHLM, IMPA-2, SPA2, AT2G46630, NERD, PERK4, VSR4, AGP18, AT1G12050, AT5G24316, AT5G12940, AT4G17440,
GRP23, AT2G01480, cycp3;1, PUM20, CRF1, AT3G49220, TFL2, AT1G11770, LRX1, AT1G29160, EXPA12, AT1G67035, AT5G66240, AT3G01690, PHYB, LIL3:1, STH, AT2G37110, FH4, NAC073, BEH1, PDC3, AT1G27210, EB1a, AT2G35920,
AT3G56360, AT2G08986, KLCR3, NRT2.5, ABCB1, AT5G26960, AT3G51990, AT1G69950, AT1G61080, AT3G57500, FOLT1, LSH4, AT2G32150, AT1G30780, AT2G05590, AT3G02250, ATMS1, BME3, AT3G24530, FLA7, AT4G10750, UBC9, HAM1, AT1G61860, AT3G07320,
AT3G03726, AT4G11270, PERK2, ADF5, CPSF30, AGP4, AT5G46600, AT2G44630, MLP423, LYM1, ANL2, AT4G34500, PDF1.5, FLA2, AT4G24170, AT5G11770, AT1G07135, ICL, AT4G34310, AT3G22800, AT4G10895, AT5G11550, AT4G14300, AT1G11930, AT3G25790,
SUVR4, SAHH2, FCLY, AT4G12050, MTO1, AT1G23300, PDE331, AT2G36570, AT2G38520, AT4G36610, AT4G03823, TBL41, DOF1, FRI, AT3G54925, SRF6, AT2G28120, AT2G38070, AT5G09760, ATBETAFRUCT4, AT5G65300, AT5G43870, CSLG3, AT5G26775, AT3G22180,
AT3G05130, FH8, AT2G13440, AT5G58530, AT1G76970, AT1G05310, AT2G26240, AT5G25400, HAI1, AT1G72530, AT4G21140, PAD4, AT5G59170, AT5G11990, AT3G15110, EIR1, AT1G15060, NF-YB2, AT1G76610, COBL7, APK1A, AT5G43660, AT5G40540, LAC10, PERK13,
AT5G23920, SOL1, AT3G56880, MAKR1, BIP2, ERF-1, AT1G62981, AT5G15060, AT2G22795, AT1G05870, AT3G27416, AT1G19620, AT3G50685, PGL34, DRT112, AT1G26660, AT5G14860, AT2G25430, AT3G24200, SQE3, TAF15b, UGP1, AT3G22160, AT1G76670, PG2,
AT3G18535, SMT2, AT5G24318, FEZ, PCL1, AT4G12650, AT5G34930, AT1G31310, HKL3, RHA3B, AT2G35900, SERAT2;1, AT1G22610, CYP86A1, AT2G20110, MAN5, UNE7, CCR1, AT5G46730, AT5G12100, AT4G23420, KEG, EMB3135, AT5G56980, AHL20,
AT5G27990, AT1G56670, MPK20, HEC3, AT3G18560, AT1G25320, AT5G01990, EC1.4, MSL4, AT2G27130, AT5G41810, AT4G01400, AT4G22490, AT1G72160, GATA7, ABR1, AT2G40600, AGC2-1, NRPB7, TSD2, AT5G05790, AT1G70990, SNRK2.5, AT4G02100, AT4G32030,
AT1G62500, LGT9, AT1G09575, Phox4, MKS1, AT1G55365, GH9C2, AT3G46570, AT1G60080, GRP2, SULTR3;2, AT4G01670, AT1G43245, WRKY58, AT5G66770, AT1G71170, KAN3, CSLC04, MC2, AT3G05100, AT2G32580, AT3G07340, AT1G66540, RTV1, AGP11,
AT1G62240, AT1G12810, ChiC, AT3G10040, EMB2730, CMPG2, PUB29, AT1G23040, UGT89B1, AT-HSFB2B, AT5G49600, BGLU6, IDD12, BMY3, CYP81F3, AT2G13660, AT4G04601, AT4G30250, AT3G52800, AT5G19570, PUB43, AT1G48280, AT3G63095, AT3G50140, AME3,
MAPR3, GT18, AT1G62520, TAG1, AT3G24240, AT1G04930, AT4G11870, AT5G05090, PLSP1, ADS1, AT3G51290, AT3G19274, AT5G38310, SLK1, AT1G64710, AT1G15840, iqd17, GATA4, CYP96A5, AT5G01200, UMAMIT45, AT3G15700, AT3G23370, AT1G63100, PHT1;5,
EMB1789, AT3G20890, AT2G01680, EGL3, AT5G35698, AT1G55040, AT5G41900, GAE6, AT2G35540, BMY2, AT5G03380, AT3G19910, AT1G62450, GRP2B, IQD19, AT4G34480, AT2G45590, HPR3, AT5G15940, CLE43, AT1G24485, AT2G20050, ERF6, AT5G52430, AT1G28600,
RLM3, SLP1, AT5G02890, AT4G39050, FIB2, SVR1, CLH2, AT5G61412, UMAMIT36, AT5G51920, PRA1.B1, AT3G06070, SAM-2, COPT3, AT2G32415, ELF7, AT4G32920, AT1G12380, AT1G44191, AT1G01225, AT3G51930, AT5G53750, NP3, AT5G11570, AT5G06700,
AT3G05470, TPPF, AT1G26250, AT1G67930, AT4G39760, RD22, AT3G09060, AT3G44140, ERF11, AT1G70270, AT2G47610, ICK3, SCPL7, WRKY28, CSLB04, AT2G37950, LARP1c, AT3G03280, HA3, AT1G52910, AT5G50450, AT2G29670, NAC2, AT3G26770, RHL1,
AT1G29100, GPP1, AT5G64430, AT1G73320, AT5G01980, AT5G40460, PRA1.B2, MIR166g, AT4G20210, P1R3, AT4G07965, AT2G46520, COB, CRD1, GPRI1, GRP-3, GTL1, AXS2, FAC1, AT4G07915, RLK, AGP31, TPP2, AT1G77200, PGA4,
AT1G48590, AT3G59940, AT4G12432, AT1G54095, UGT84A3, MKK7, AT5G63350, AT4G22470, AT5G41140, AT1G16510, AT1G68340, HL, EMB2271, AT1G02810, AT1G78040, AT4G09580, PAB8, DOT1, AT5G02460, AT4G00890, AT1G27090, BGAL3, ABCI21, AT1G07870, GPAT4,
DGR2, AT1G21010, AT1G29760, AT4G37690, AT4G18650, MEE31, MRPL11, AT4G12790, AT3G06130, AT3G57470, AT5G14850, AT5G65320, PUB25, ckl4, AT4G11950, AT1G65070, BOR5, PPDK, AT3G09580, AT2G40250, PATL2, AT2G37530, AT1G11608, AT3G44950, LON3,
AT5G38610, CIB5, AT5G06670, AT3G19010, SCL8, AT3G54802, AT1G52510, AT3G14800, M17, PTAC13, ERD3, AT3G03776, ARA12, AT3G04640, AT3G06240, AT1G30730, AT1G51610, AT5G15581, AT2G36632, AT5G35570, AT1G35700, IDL5, BSK7, HDA6, AT5G16550,
LYK5, AT1G13350, AT4G38260, AT3G42150, AT5G18370, AT4G00390, IQD3, ADK1, AT2G09800, GIK, AT2G27580, AT3G59290, AT1G05270, LSU3, MIR408, AT3G48550, ROH1, AT4G35320, RBP47C', MED22B, NRAMP2, AT2G39020, HB30, CHX24, AT2G29660,
AT5G47050, AT4G39838, OPR1, AT2G15880, AT5G24580, AT2G05580, AT3G12420, AT3G19320, SRC2, AT4G09560, AT5G49350, EXPA4, AT5G62210, FH6, AT5G44565, PGIP1, AT2G23690, AT3G02060, AT5G48560, AT3G61020, AT1G04330, AILP1, MAT3, NAKR2, MAPKKK20,
AT5G51910, TED7, AT1G09920, AT3G48510, AT3G60897, AT3G28330, AT1G75550, CYP91A2, AT1G09176, PIP2A, OFP7, AT5G24165, AT1G07280, CTL2, AT3G49300, ATG8H, AT5G53270, UGT88A1, HSFA3, EMB2795, NF-YB3, MTHFR2, AT3G29037, AT5G64480, AT1G30700,
PIF4, HDG11, AT3G07540, CBL3, HMG1, TET3, AT5G57070, AT5G39410, AT5G23100, PERK8, AT5G02450, AT2G33690, PLDBETA1, AT5G40800, PERK12, AT1G07310, AT3G09630, PYL2, FRO1, AT1G62790, AT5G62580, AT3G46250, AT1G64870, RALFL24, FRS8,
CYP707A2, PDC2, AT1G80130, AT3G46070, MGT4, YUC6, AT1G29195, MUR3, AT5G01110, AT1G20132, AT2G41750, AT4G04990, AT5G44570, PSAT1, AT1G65710, AT1G55690, MEE23, RALFL34, IAR4, AT3G26130, AT5G08450, EMB2770, AT1G75800, ATMDAR2, AT1G01930,
KEA4, AT1G20990, AT1G01453, AT1G49032, AT4G30370, AT1G15825, AT1G54500, AT3G55430, AT4G13110, AT1G02710, AT5G42860, AT1G36150, AT4G13720, MCT2, AT4G16040, AT1G25510, AT4G22290, SUVH5, AT5G40316, AT5G55180, PUB12, LRX2, AT3G25030, BBX30, PLP9,
KPHMT1, AT2G18190, LRX3, AT5G11840, BRIZ1, ERF9, AT3G57420, AT3G23450, AT1G19000, AT4G28080, RAD23A, AT5G43150, AT4G21620, AT5G19025, RKF3, AT1G60060, AT2G42050, ZIP5, AT1G35830, LBD9, HB33, ATRER1C1, OXA1, SHN3, CAX7,
PYL6, AT4G32340, TUB4, At17.1, AT5G65170, AT3G62590, UNE2, PGDH, AT1G53600, SRS6, AT5G62720, AT3G11580, AT5G49110, AT3G52605, AT1G72600, TCP4, LOX4, AT1G68470, CSDP1, AT1G62870, AT4G02820, AT3G08810, AT5G51800, ENODL16, AT3G41979,
PME61, AT4G08555, EMB2766, EULS3, AKRP, AT1G65950, SHN2, pEARLI4, AT3G54290, AT3G02740, MYB73, AT3G53950, AT1G22230, AT3G45540, AT4G23540, GGT2, HEC1, GH9B7, AT1G32630, AT2G25760, AT2G11005, AT2G39430, AT5G57710, BEN1, Sadhu4-2,
CCR3, AT1G32970, CPSF73-II, AT2G33550, AT3G29773, GRP7, WRKY3, XT2, AT4G06700, GH3.1, AT5G37480, GolS1, AT2G32240, AT1G61730, AT1G37036, AT5G44060, AT2G18115, AT5G17830, AT1G02460, CWLP, AT1G18360, AT3G10930, AT3G11591, AtRZ-1c, AT1G54740,
GAUT15, RBP47C, AT5G67000, AT1G76820, AT2G36130, AT1G75000, ARR11, AT3G15780, AT3G15250, PUM4, AT1G05135, CDC48C, ATPMEPCRD, RAD52-2, HMT-1, PRA1.G1, RCF3, BBX12, AT1G63830, LSP1, AT3G48460, SUT2, CINV1, VHA-A3, CSP3,
AT5G57310, PERK14, AT3G11590, MEE62, NOI, AT3G18360, TPS10, bZIP52, AT5G46890, ORP1C, HINT 2, AT2G40230, AT4G05260, AT5G15750, AT1G24290, THFS, AT4G32390, AT2G25697, AT2G34970, TPR3, AT3G22410, AT2G37830, AT1G53260, AT1G02660, AT3G06410,
AT1G44000, AT5G02160, AT3G56770, SWI1, AT5G02870, AT1G62333, ARR4, CYP81F4, SPL8, HEN4, CYP84A4, HB26, AT3G18930, AT1G04680, AT4G03460, AT1G32290, DJ1A, PERK5, AT3G19370, PLP8, AT3G09915, ATG8E, SUVR2, AT4G35240, AT1G13370,
OPT4, TBL32, AT4G03010, AT4G37900, AT3G50580, AT3G28430, AT2G21230, POM1, AT2G22270, STN8, RCAR1, GR, CM2, AT1G77260, RAP2.10, AT5G38300, AT1G72240, AT3G01920, AT3G07310, AT2G48020, AT5G64320, NIP6;1, ATZW10, AT1G30860, MGL,
AT3G05220, XIB, CIPK18, AT4G38552, AT3G14240, smB, AT5G24570, AT1G29240, AT5G56140, PPX1, FLA17, AT3G53840, AT5G19750, AT2G39415, AT2G22660, BAM1, AT5G54630, SK13, AT3G28590, AT3G09505, AT4G14330, AT4G02655, AT1G16850, AT5G65880, NHD1,
AT4G33970, AT3G21755, DPA4, AT4G22020, ATL43, AT2G31585, GAMT1, AT3G26110, AT3G59052, AT3G27025, AT2G41890, PIN1, AT5G60460, AT3G52480, RLK902, AT3G17720, AT3G03920, AT4G38760, AT2G36970, AT1G45760, AT5G66910, AT1G32975, AT4G37895, AT5G54400, GSTU13,
AT5G57340, ATHB13, AT4G15120, OBP4, AVP1, OFP12, AT5G37530, PPa4, FBH3, NRT1.1, AT1G71530, AT4G12980, AT3G01730, AT1G26650, NF-YC7, HAM2, AT5G65920, ECP63, AT5G53588, AT5G05250, AT1G49450, AT2G03505, HRS1, ADS2, AT2G40200,
AT1G67365, AT3G28140, AT1G15830, ADT6, AT4G29240, AT4G03600, GH9B8, LEJ1, AT3G47670, AT1G02405, ZFP8, AT2G21180, cPT4, AT4G13270, DEAR3, AT3G14480, JMJD5, AT5G60800, ENODL19, AT5G36210, AT1G04480, CCD7, HB23, AT1G67340, ERD1,
ALN, AT2G41178, AT1G80140, AT5G14690, CSLA02, AT1G06880, PTL, EB1B, AT5G19110, AT4G20840, AT5G61990, HB27, RLP51, CESA2, AT3G18250, LUL3, AT1G53625, AT3G51720, XTH4, Hop1, AT1G54200, AT2G04190, AT1G45688, HB34, AT2G40116,
SDP6, AT2G47550, AT4G10270, AT3G57400, AT5G24430, NSH3, 4CL1, AT3G54450, AT3G13594, AT5G17040, PAD2, NRS/ER, AT2G15320, AT1G19960, AT2G32350, AT3G13672, AT5G35660, AT1G72500, ROXY1, AT1G12330, AT1G33250, UGT78D3, AT5G67640, AT4G24780, CP1,
AT5G03030, CRCK2, AT5G19630, AT4G17840, AT3G24840, AT2G02780, AT3G10430, HLS1, AT1G78560, AT3G49230, HCF243, GRP4, AT5G38600, AT4G29850, AT3G22970, LCR66, AT2G19410, OFP1, AT3G13500, BCB, AT4G34180, HB25, AT2G36571, AT3G19550, AT3G53940,
ATCSLA09, QUA1, AT4G29030, AT1G69080, AT3G25805, AT1G17620, AT1G59970, AT3G50390, AT5G19810, AT3G15240, AT5G27690, AT2G36090, AT2G28810, AT5G44220, MYB29, AT4G10130, AT2G43800, PYL7, AT1G61770, AT5G44350, AT1G18120, AGO10, AT1G17270, AT4G13600, NAC067,
AT4G29020, AT5G53590, AT5G45000, CUC2, AT1G25400, AT3G28193, PLP6, AT5G63410, ASP2, AT5G46260, AT1G58643, AT1G53640, AT3G10440, AT2G27310, AT2G01023, AT2G21990, NEK3, ARF6, AT1G25570, AUX1, MOT2, AT2G20330, AT1G53163, HIPP27, TLP1,
AT5G19090, AT4G31430, FBH4, AT4G33660, OCT5, AT1G16680, PAP21, AT1G31240, WIH1, AT1G50450, AT1G53620, SK4, AT1G67865, CEV1, PLA-I{gamma}1, AT3G47341, IDD5, CYP702A8, AT3G28830, AT3G57070, AT5G04310, AT2G22900, AT4G30097, PCS1, AT5G51770,
OGG1, LBD20, PLDDELTA, SVR7, AT5G51590, AT2G40760, AT5G21280, CESA1, AT5G16730, AT3G09440, AT1G06640, AT2G23672, HSF3, AT4G21437, QKY, BLH2, AT4G17950, ESC, CLC-D, AT2G15765, AT2G28440, AT1G76940, AT1G29790, AT3G22968, AT3G19430,
RSZ22, AT5G35960, GH9A1, 4CL3, SUN1, SFC, AT5G50860, AT1G79630, AT4G20040, YAB3, AT5G42050, AT5G56890, AT4G22620, DEAR2, AT3G10760, AT5G44080, AT3G13229, BIL4, AT3G20820, CESA5, EXL7, GYRA, PIN4, TCP14, AT1G01810,
AT1G77880, XXT5, RWA2, AT3G22560, APL, MKK9, AHL1, BLI, AT1G79245, AT1G31710, AT1G33900, RUP2, BIO1, AT1G78265, RUS1, HAI2, RHL41, AT1G04660, FIP2, AT4G39600, AT5G23950, AT4G16790, AT2G28920, RPL, SPD1,
ABCG1, PAKRP1, MTO2, AT4G23090, SIR, AT3G54630, AT3G57640, NUB, AT3G10820, AT1G21670, SKOR, AT5G49440, AT5G20110, AT2G21130, SK32, AT3G18950, PFK5, AT2G40233, AT4G18670, AT5G18450, AT1G73750, PHS1, AFH1, AT5G67455, GPAT6,
AUF2, AT1G77855, AT3G60410, AT1G05340, MYB0, SHV2, AT4G40070, AT5G23430, AT5G65860, AT1G66890, AT2G36950, SPT, AT5G50360, AT2G27390, MCM4, IRX15-L, TT5, AT3G26930, AT2G42320, AT3G58640, ATMAP65-6, AT3G03890, AT1G50780, ROF1, AT4G28330,
AT1G45140, AT5G43020, AT2G05812, ARC6, PUB23, AT3G27250, XIA, AT3G17110, TCP3, HA2, GATA9, PAO3, GATA19, RAPTOR1, AT1G31850, AT5G31804, PDCB4, AT5G11230, AT3G29300, CESA6, AT1G11230, GRP5, VGDH2, AT2G15695, PAO1,
AT1G10350, CYP86A2, UGT85A5, KNAT3, AT2G37310, AT5G35160, NADP-ME4, AT1G15800, AT1G11125, AT3G09980, GAUT11, AT2G23790, AT3G26610, EXPB1, AT4G18570, UGT78D2, AT5G27095, AT1G64260, AT5G61350, AT5G45275, AT1G26850, E2F3, RPN1A, AT5G59070, LARP6a,
AT1G19835, KCO5, AT5G40150, FBH1, AT5G09975, AT5G41450, WPP1, ROC3, AT1G27710, AT5G64735, AT1G79170, AT3G17050, SDH4, CRR21, SR1, AT3G13900, RECQ4A, AT3G58630, AT4G16140, AT1G67760, AT2G22122, AT1G29470, AT5G01170, AT4G21780, OBE1,
AT1G30720, AT1G36940, CAF2, AT3G04590, AT3G18282, AT2G36695, AT3G22121, PRP4, FRU, AT2G35260, SRF8, AT2G43150, pPLAIIIbeta, AT5G11700, AT4G36230, AT1G11070, AT3G10439, BAG1, AGD1, AT5G63130, AT5G10760, AT5G49560
